Organism: Mus musculus
Source: miEAA, GO Annotations indirect mature

microRNAs (334):
mmu-let-7b-5p mmu-let-7c-5p mmu-miR-101a-3p mmu-miR-101b-3p mmu-miR-103-3p mmu-miR-105 mmu-miR-106a-5p mmu-miR-106b-5p mmu-miR-107-3p mmu-miR-10a-5p mmu-miR-10b-5p mmu-miR-1187 mmu-miR-1192 mmu-miR-1195 mmu-miR-1198-5p mmu-miR-1199-5p mmu-miR-122-5p mmu-miR-124-3p mmu-miR-124-5p mmu-miR-125b-2-3p mmu-miR-125b-5p mmu-miR-1264-3p mmu-miR-127-3p mmu-miR-128-3p mmu-miR-129-1-3p
mmu-miR-129-2-3p mmu-miR-129-5p mmu-miR-133a-3p mmu-miR-135a-5p mmu-miR-136-5p mmu-miR-138-5p mmu-miR-139-5p mmu-miR-140-3p mmu-miR-140-5p mmu-miR-141-3p mmu-miR-142a-5p mmu-miR-143-5p mmu-miR-144-3p mmu-miR-145a-5p mmu-miR-149-5p mmu-miR-150-5p mmu-miR-151-5p mmu-miR-155-3p mmu-miR-155-5p mmu-miR-15a-5p mmu-miR-15b-5p mmu-miR-16-5p mmu-miR-17-3p mmu-miR-17-5p mmu-miR-181a-5p
mmu-miR-181b-5p mmu-miR-181c-3p mmu-miR-181c-5p mmu-miR-181d-5p mmu-miR-182-3p mmu-miR-182-5p mmu-miR-184-3p mmu-miR-185-5p mmu-miR-186-5p mmu-miR-188-3p mmu-miR-1896 mmu-miR-18a-5p mmu-miR-18b-5p mmu-miR-1904 mmu-miR-1907 mmu-miR-190a-5p mmu-miR-1927 mmu-miR-1928 mmu-miR-1930-5p mmu-miR-1933-3p mmu-miR-194-5p mmu-miR-1941-5p mmu-miR-1950 mmu-miR-1953 mmu-miR-195a-5p
mmu-miR-1960 mmu-miR-1964-5p mmu-miR-1968-5p mmu-miR-1971 mmu-miR-1981-5p mmu-miR-199a-5p mmu-miR-19a-3p mmu-miR-19b-3p mmu-miR-1a-3p mmu-miR-1b-5p mmu-miR-200a-3p mmu-miR-200b-3p mmu-miR-200c-3p mmu-miR-202-5p mmu-miR-204-5p mmu-miR-205-5p mmu-miR-207 mmu-miR-208a-5p mmu-miR-20a-5p mmu-miR-20b-5p mmu-miR-210-3p mmu-miR-216c-5p mmu-miR-218-5p mmu-miR-21a-5p mmu-miR-22-3p
mmu-miR-221-3p mmu-miR-222-3p mmu-miR-223-3p mmu-miR-224-5p mmu-miR-23a-3p mmu-miR-23b-3p mmu-miR-23b-5p mmu-miR-24-2-5p mmu-miR-24-3p mmu-miR-25-3p mmu-miR-26a-5p mmu-miR-27a-3p mmu-miR-27a-5p mmu-miR-27b-3p mmu-miR-28a-5p mmu-miR-290a-5p mmu-miR-291a-3p mmu-miR-291b-3p mmu-miR-292a-5p mmu-miR-294-3p mmu-miR-294-5p mmu-miR-295-3p mmu-miR-295-5p mmu-miR-297a-5p mmu-miR-297b-3p
mmu-miR-297b-5p mmu-miR-297c-5p mmu-miR-298-5p mmu-miR-29a-3p mmu-miR-29b-3p mmu-miR-29c-3p mmu-miR-301b-3p mmu-miR-302a-3p mmu-miR-302b-3p mmu-miR-302d-3p mmu-miR-3057-3p mmu-miR-3058-5p mmu-miR-3059-5p mmu-miR-3060-3p mmu-miR-3065-5p mmu-miR-3066-5p mmu-miR-3068-5p mmu-miR-3069-3p mmu-miR-3071-5p mmu-miR-3072-3p mmu-miR-3077-3p mmu-miR-3082-5p mmu-miR-3084-3p mmu-miR-3086-3p mmu-miR-3087-3p
mmu-miR-3088-3p mmu-miR-3089-5p mmu-miR-3092-3p mmu-miR-3095-3p mmu-miR-3095-5p mmu-miR-3097-3p mmu-miR-3097-5p mmu-miR-3098-3p mmu-miR-30a-5p mmu-miR-30b-5p mmu-miR-30c-5p mmu-miR-30e-5p mmu-miR-31-5p mmu-miR-3102-3p mmu-miR-3102-5p mmu-miR-3105-3p mmu-miR-3106-5p mmu-miR-3110-5p mmu-miR-3113-5p mmu-miR-322-5p mmu-miR-323-5p mmu-miR-324-3p mmu-miR-329-3p mmu-miR-335-3p mmu-miR-335-5p
mmu-miR-338-3p mmu-miR-339-5p mmu-miR-340-5p mmu-miR-342-3p mmu-miR-344-3p mmu-miR-344b-3p mmu-miR-344d-3p mmu-miR-344e-3p mmu-miR-344f-3p mmu-miR-344f-5p mmu-miR-3470a mmu-miR-3470b mmu-miR-3471 mmu-miR-3473a mmu-miR-3473c mmu-miR-3475-3p mmu-miR-34a-5p mmu-miR-34b-5p mmu-miR-34c-5p mmu-miR-350-3p mmu-miR-3572-3p mmu-miR-362-3p mmu-miR-362-5p mmu-miR-363-5p mmu-miR-365-3p
mmu-miR-369-3p mmu-miR-374b-5p mmu-miR-376c-3p mmu-miR-377-3p mmu-miR-378a-3p mmu-miR-381-3p mmu-miR-384-3p mmu-miR-3971 mmu-miR-410-3p mmu-miR-421-5p mmu-miR-425-5p mmu-miR-429-3p mmu-miR-431-5p mmu-miR-433-3p mmu-miR-434-3p mmu-miR-449a-5p mmu-miR-450b-5p mmu-miR-451a mmu-miR-452-3p mmu-miR-453 mmu-miR-455-3p mmu-miR-455-5p mmu-miR-465a-5p mmu-miR-465b-5p mmu-miR-465c-5p
mmu-miR-466a-3p mmu-miR-466a-5p mmu-miR-466b-3p mmu-miR-466c-3p mmu-miR-466d-3p mmu-miR-466d-5p mmu-miR-466e-3p mmu-miR-466e-5p mmu-miR-466f-3p mmu-miR-466g mmu-miR-466h-5p mmu-miR-466i-3p mmu-miR-466i-5p mmu-miR-466j mmu-miR-466k mmu-miR-466l-3p mmu-miR-466l-5p mmu-miR-466m-3p mmu-miR-466m-5p mmu-miR-466n-3p mmu-miR-466n-5p mmu-miR-466o-3p mmu-miR-466p-3p mmu-miR-466p-5p mmu-miR-466q
mmu-miR-467f mmu-miR-467g mmu-miR-470-5p mmu-miR-484 mmu-miR-486a-5p mmu-miR-494-3p mmu-miR-495-3p mmu-miR-497a-5p mmu-miR-497b mmu-miR-499-5p mmu-miR-503-5p mmu-miR-504-5p mmu-miR-505-5p mmu-miR-5098 mmu-miR-5101 mmu-miR-5104 mmu-miR-511-3p mmu-miR-5110 mmu-miR-5113 mmu-miR-5114 mmu-miR-5116 mmu-miR-5119 mmu-miR-5123 mmu-miR-5125 mmu-miR-5127
mmu-miR-5129-5p mmu-miR-5133 mmu-miR-5134-5p mmu-miR-5135 mmu-miR-539-3p mmu-miR-540-5p mmu-miR-541-5p mmu-miR-543-3p mmu-miR-546 mmu-miR-582-3p mmu-miR-590-3p mmu-miR-590-5p mmu-miR-654-3p mmu-miR-664-3p mmu-miR-665-3p mmu-miR-667-3p mmu-miR-669a-3-3p mmu-miR-669a-3p mmu-miR-669b-5p mmu-miR-669c-3p mmu-miR-669e-5p mmu-miR-669f-3p mmu-miR-669g mmu-miR-669h-3p mmu-miR-669k-3p
mmu-miR-669m-3p mmu-miR-669m-5p mmu-miR-669n mmu-miR-669o-3p mmu-miR-672-3p mmu-miR-673-5p mmu-miR-682 mmu-miR-687 mmu-miR-694 mmu-miR-696 mmu-miR-6970-3p mmu-miR-7007-3p mmu-miR-706 mmu-miR-708-5p mmu-miR-709 mmu-miR-712-5p mmu-miR-717 mmu-miR-741-3p mmu-miR-742-3p mmu-miR-758-3p mmu-miR-763 mmu-miR-7a-5p mmu-miR-7b-5p mmu-miR-804 mmu-miR-873a-5p
mmu-miR-876-5p mmu-miR-877-3p mmu-miR-877-5p mmu-miR-881-3p mmu-miR-882 mmu-miR-883b-5p mmu-miR-9-5p mmu-miR-93-5p mmu-miR-96-5p

microRNA set: ubiquitin protein ligase binding (GO:0031625)
